# chloroplast targeting sequence receptor activity

Organism: Arabidopsis thaliana
Source: Gene Ontology annotations
Aspect: molecular function
Evidence codes: IDA direct assay

Binding to a chloroplast targeting sequence, a short stretch of amino acids found in a protein that acts as a signal to localize the protein to the chloroplast.

Genes annotated directly (2):
- AKR2 (ankyrin repeat-containing protein 2): enables, IDA PMID:18193034
- AT3G09860 (actin T1-like protein): enables, IDA PMID:35929083

Identifier: GO:0030941
Parent terms: is a signal sequence receptor activity
